Nitroprusside
Homo sapiens, Probes & Drugs

Targets (6):
- GUCY1A1 (guanylate cyclase 1 soluble subunit alpha 1): modulator
- GUCY1B1 (guanylate cyclase 1 soluble subunit beta 1): modulator
- ITPR1 (inositol 1,4,5-trisphosphate receptor type 1): antagonist
- ITPR2 (inositol 1,4,5-trisphosphate receptor type 2): antagonist
- ITPR3 (inositol 1,4,5-trisphosphate receptor type 3): antagonist
- NPR1 (natriuretic peptide receptor 1): agonist
